Organism: Bos taurus
Source: Gene Ontology annotations
Aspect: biological process
Evidence codes: IEA electronic annotation; ISS sequence or structural similarity

Genes annotated directly (3):
- GATA3 (GATA binding protein 3): involved in, ISS
- OSR2 (odd-skipped related transciption factor 2): involved in, ISS
- BMP4 (bone morphogenetic protein 4): involved in, IEA; ISS

Genes annotated directly: involved in, IEA (5):
- OSR1 (odd-skipped related transcription factor 1)
- FGF10 (fibroblast growth factor 10)
- WNT4 (Wnt family member 4)
- BMP7 (bone morphogenetic protein 7)
- REN (renin)

Further genes annotated to more specific terms (30):
A0AAF6ZDH4, ARG2, CALB1, CER1, CITED1, CRLF1, EPCAM, FGF1, FGF2, FOXJ1, GPC3, GREM1, HES1, HOXA11, HS3ST3A1, HS3ST3B1, NOG, PAX2, PKD1, ROBO2, SIX1, SMAD1, SMAD2, SMAD3, SMAD5,
SMAD7, TCF21, TGFB1, TMEM59L, WT1

GO term: mesonephros development
The process whose specific outcome is the progression of the mesonephros over time, from its formation to the mature structure. In mammals, the mesonephros is the second of the three embryonic kidneys to be established and exists only transiently. In lower vertebrates such as fish and amphibia, the mesonephros will form the mature kidney.
Identifier: GO:0001823
Synonyms: Wolffian body development
Parent terms: is a kidney development
Child terms with annotated genes: mesonephric epithelium development (34)
